Organism: Xenopus laevis
Source: Gene Ontology annotations
Aspect: biological process
Evidence codes: IEA electronic annotation

Genes annotated directly: acts upstream of or within, IEA (5):
lig1.L, lig3.L, lig4.L, pold1.L, polh.S

Further genes annotated to more specific terms (16):
- acd.L (ACD shelterin complex subunit and telomerase recruitment factorL homeolog)
- acd.S (ACD shelterin complex subunit and telomerase recruitment factor S homeolog)
- dtl.L (denticleless E3 ubiquitin protein ligase homolog L homeolog)
- dtl.S (denticleless E3 ubiquitin protein ligase homolog S homeolog)
- hmbox1.L (homeobox containing 1 L homeolog)
- hmbox1.S (homeobox containing 1 S homeolog)
- pclaf.S (PCNA clamp associated factor S homeolog)
- pcna.S (proliferating cell nuclear antigen S homeolog)
- primpol.L (primase and DNA directed polymerase L homeolog)
- rev1.L (REV1, DNA directed polymerase L homeolog)
- rev1.S (REV1, DNA directed polymerase S homeolog)
- rev3l.L (REV3 like, DNA directed polymerase zeta catalytic subunit L homeolog)
- rev3l.S (REV3 like, DNA directed polymerase zeta catalytic subunit S homeolog)
- spata22.L (spermatogenesis associated 22 L homeolog)
- topbp1.L (DNA topoisomerase II binding protein 1 L homeolog)
- vcp.S (valosin containing protein S homeolog)

GO term: DNA biosynthetic process
The biosynthetic process resulting in the formation of DNA.
Identifier: GO:0071897
Synonyms: DNA anabolism; DNA biosynthesis; DNA formation; DNA synthesis
Parent terms: is a DNA metabolic process; is a nucleic acid biosynthetic process
Child terms with annotated genes: DNA synthesis involved in DNA repair (1); DNA amplification (1); RNA-templated DNA biosynthetic process (4); DNA synthesis involved in DNA replication (10)
